ANKRD34B (Homo sapiens): relations recorded in curated interaction databases

ANKRD34B interacts with DDX39A (BioGRID) [PMID 32393512]; HRAS (BioGRID) [PMID 30655611]; YWHAZ (BioGRID) [PMID 35271311].